benign glioma
Homo sapiens, Harmonizome dataset DISEASES Text-mining Gene-Disease Association Evidence Scores

A cell type benign neoplasm that has_material_basis_in glial cells. (Human Disease Ontology, DOID_0060101)

Set type: disease
Association: gene-disease associations from automated text-mining of biomedical literature
Measurement: association by text-mining

Genes (88):
TSC2, GFAP, MTOR, SYP, TSC1, ENO2, KIF3C, OLIG2, RBFOX3, KIF1C, KIF21B, NPTX1, NF2, DPYSL3, RND3, SCGN, POLE, FBXO42, CHGA, SGCA, ACP2, FABP7, KCNJ3, NES, S100A11,
NRCAM, GPNMB, HOXB13, CALB1, VIM, SFRP4, ADGRV1, NEFL, RHEB, IDH2, HGS, FANCL, FKBP1A, TP53, MAP2, LGALS3, S100P, EGFR, AURKB, GRIA1, GLI2, NPY, SDF4, RPS6, FGF19,
B3GAT1, ANXA1, CD34, PXN, PKD1P6, DCX, TTR, MAP4, MBP, CRYAB, KRT18, SAG, GAST, EIF4EBP1, GLS2, CDK1, PKD1, SOX2, LGALS1, RPS6KB1, MIB1, CA2, F8, SMUG1, MEN1,
KRT8, KRT20, CFH, CDH1, KRT5, KRT7, PDGFRA, MYCN, AFP, ITGA2, BCR, MAPT, CD68
